Organism: Arabidopsis thaliana
Source: miEAA, miRBase Seed family mature

microRNAs (1):
ath-miR391-5p

microRNA set: UCGCAGG
